Organism: Homo sapiens
Source: ChEA3 tissue library, innate immunity
Content: genes co-expressed with the factor in samples of this tissue

Co-expressed genes (299):
DCAF12L2, KCNS1, C8orf88, RP11-529H22.1, NBPF17P, CH17-8C20.4, RP11-114H24.4, RP11-667K14.8, SSX2IP, RASIP1, DMRTA2, CHRNA5, HNRNPK, TOX4P1, PMS2P7, ZNF180, SUDS3, PITPNM2, CH17-270A2.2, CTDSPL2, ZNF254, CBLN2, MNAT1, METTL14, RPS9P1,
XRCC5, RBM12B, ARHGAP42, ZNF675, FKBP1C, DOP1A, WDR41, RP1-34L19.1, ANKRD30BP2, GLCE, GIGYF2, UBQLN4P1, TCEA1, ZNF280D, GAPDHP61, CASP8AP2, IL17RE, CREB1, ZNF253, ANKZF1, HP1BP3, SIKE1, URI1, NUP43, CCDC25,
MSH6, ZNF714, AGGF1, STRBP, SPATS2, TUT4, XPO1, TMED8, KIAA1143, TRBV7-2, RBMX, WDR44, PCYOX1, H2BC10, OTUD6B, FRYL, SSR1, ARMC8, GSTCD, ZNF542P, OPA1, NAA35, DHX9, CAAP1, EGLN1P1,
PPP4R3B, ANKIB1, ZNF594, POLR2B, TBC1D31, CFAP97, ZNF420, SENP6, BACH2, ERCC8, CENPV, KLHL20, ABHD10, THNSL1, PMS2, ZNF718, RP11-275F13.3, CACNB4, MRPS14, DCK, LZTFL1, RPL23P2, NARS2, METTL15, RLIG1,
CAND1, HNRNPA3P4, SUGT1P3, RANBP6, PHF6, ZNF713, CSDE1, PDCL, GLCCI1, NAPEPLD, ZNF107, LARS1, ODC1, STAMBPL1, C2orf69, ASCC3, HIBCH, TPR, UPF2, CAPRIN1, GAPDHP72, ORC2, TRIM44, ZNF197, STAM2,
SMARCAD1, GGH, FBXO21, TCEAL1, GLG1, GPHN, GTF2I, SET, RNMT, DLG1, OR2C3, CDKAL1, RBM27, GPATCH11, BBX, GALNT11, PHYHD1, MSH2, SHPRH, ZNF138, DIS3L, SUB1, WDR36, CUL4B, IKZF2,
CPLANE1, ERV3-1, ALKBH8, UBR3, MBTD1, NDUFAF7, HMG20A, GMPS, PDS5A, ZFP30, ATG12, TASOR, ZNF607, ANKRD46, VRK1, VIRMA, ZNF790, EIF4G2, RAP1GDS1, ASCC1, VEZT, KLHL11, RALGPS2, SPATC1L, RNF121,
SMC1A, ZNF772, DDHD2, DNAJC21, PARG, THUMPD1, TAF1, DDX1, USP37, MIGA1, TTC21B, RBBP4, HSPA14, MADCAM1, RPRD1A, ZNF776, EEF1A1, HAUS6, ELP3, CPSF2, ESCO1, USP45, PCMTD1, ZNF10, PEX11A,
COG6, OCIAD1, EARS2, MAP1A, LRRC37A5P, CCNT1, TMEM231, ZNF217, GPAM, EXOC2, DDX20, HLTF, KIF5B, BMPR1A, SV2B, ANP32E, EIF4B, UBR1, ABCD3, IDH3A, ZNF43, SLC15A4, GPR143, VKORC1L1, KICS2,
RUVBL1, BDP1, LANCL1, SRSF10, CTCF, SF3B1, L3MBTL3, SRBD1, SLF2, RFC1, DHTKD1, PTCH1, PANK1, DNAAF10, ZC3H14, WASF4P, IPO5P1, MTMR4, TRUB1, PALMD, NSFP1, CHD8, ZKSCAN8, LIN54, KCTD1,
XYLB, GFM2, TERF1, ZNF770, DPY19L1P1, AKAP9, BAZ1B, CKAP5, ETAA1, ZHX1, UBE3A, SYNRG, RTTN, G3BP2, SMIM15, HNRNPU, GDF5, ZNF419, MTREX, TMA16, ARHGAP5, FTSJ3, MPHOSPH10, LAS1L, CFAP298,
MOK, ADNP, EMC1, CEP89, ZNF780A, ACTR6, TNNI2, PEX1, TUBA1B, TSLIG3B, RAB23, AC027612.6, SMARCC1, CCP110, DTWD2, CDC27, SUMO2, RP11-408A13.2, SLC39A9, HNRNPA1, CCDC40, RAD50, ZNF221, STPG2

Transcription factor: ZNF569 (zinc finger protein 569)
